Organism: Caenorhabditis elegans
Source: WormBase anatomy annotations

Genes expressed here (7):
- ceh-32 (Homeobox protein ceh-32): WBPaper00040986 | enriched, WBPaper00061340
- egl-18 (Putative transcription factor egl-18): WBPaper00004833
- elt-6 (Transcription factor elt-6): WBPaper00004833
- F21D5.9 (C2H2-type domain-containing protein): WBPaper00040986
- hcp-3 (Histone H3-like centromeric protein hcp-3): uncertain, WBPaper00005281
- R144.3 (C2H2-type domain-containing protein): WBPaper00040986
- ten-1 (EGF-like domain-containing protein;Teneurin-1;Tox-GHH domain-containing protein): WBPaper00025239

Genes expressed here: enriched, WBPaper00061340 (298):
acs-4 adah-1 afd-1 aipr-1 algn-10 algn-6 ani-1 aph-2 apm-3 arp-6 arrd-1 atg-4.1 atz-1 B0432.10 bath-33 bed-1 blos-7 bmk-1 bra-1 bra-2 brd-1 bub-1 C01A2.1 C01G10.10 C06B8.7
C06E1.1 C07D10.5 C08F1.10 C08F1.6 C09G4.4 C24F3.2 C24H12.1 C29F7.3 C35E7.5 C39D10.5 C40A11.3 C41H7.2 C43D7.8 C49F5.6 C50F4.6 capg-2 cav-1 cdk-1 cdt-1 cec-5 ced-8 ceh-37 cir-1 citk-1 citk-2
clec-12 clec-266 cmt-1 col-111 cpf-1 cpsf-2 ctf-18 cyb-1 cyb-3 cyk-4 cyn-16 del-4 dhhc-6 div-1 dpff-1 duxl-1 EEED8.15 ekl-4 F02D8.4 F09G2.8 F10D11.2 F10E9.5 F10E9.7 F15A4.2 F22E5.20
F23B12.4 F26F4.5 F26F4.8 F27C1.4 F28H1.1 F29G9.1 F34D6.1 F36H5.13 F37A4.2 F38B6.6 F39F10.3 F44E5.5 F44F1.4 F44F1.6 F45C12.17 F45D11.5 F53H1.4 F54E7.9 F55C9.14 F56H1.3 F59E12.1 fat-4 fbxa-27 fbxb-10 fbxb-100
fbxb-102 fbxb-15 fbxb-16 fbxb-18 fbxb-19 fbxb-37 fbxb-40 fbxb-45 fbxb-56 fbxb-65 fbxb-66 fbxb-70 fbxb-8 fbxc-36 fbxc-40 fbxc-52 fbxc-53 flh-1 gadr-6 gcna-1 gfi-3 gid-1 gmn-1 gphr-2 gtbp-1
gtf-2H1 H28G03.2 haf-6 hda-2 hil-2 hil-3 his-1 his-18 his-24 his-3 his-40 his-72 his-9 hlh-3 hmg-1.1 hmg-1.2 hpl-1 hpl-2 hrpa-1 hsr-9 hst-2 igcm-1 ins-2 ins-3 inx-2
inx-3 K01A6.5 K02B12.2 K04G7.1 K07A1.15 kbp-2 klp-19 knl-1 knl-2 kvs-2 lat-1 lido-7 lim-7 lin-56 lnp-1 lron-11 lsy-2 ltah-1.2 M03C11.3 M163.8 magi-1 mcm-7 mdss-1 mdt-18 mdt-30
mis-12 mls-2 mob-2 mom-5 myrf-2 ndc-80 npp-16 npr-1 npr-28 nssp-81 nsun-4 orc-5 pab-2 pcaf-1 pcmd-1 phf-10 plk-1 pmk-1 pph-6 prcc-1 pri-2 prp-38 pxd-1 R04A9.7 R05D3.8
R166.3 rba-1 rnp-3 rnr-2 rol-8 rsa-1 rsa-2 sas-5 sgo-1 sir-2.1 sir-2.4 skr-19 skr-20 skr-21 slcr-46.3 sld-5 smc-4 smcl-1 smrc-1 smu-2 sna-1 spd-1 spd-5 spdl-1 spig-12
sptf-1 sto-1 suf-1 swsn-1 swsn-2.2 swsn-4 swsn-9 sys-1 T01D3.3 T02E9.5 T04D1.2 T04H1.5 T05H4.11 T07F10.5 T16A1.10 T25E12.6 T27A1.2 T27A1.3 T28B8.1 T28C6.10 tads-1 taf-11.1 taf-6.1 tam-1 teg-1
tir-1 toe-2 ttx-1 unc-101 unc-33 unc-84 usp-5 vav-1 W04A8.1 W08E3.4 W10D9.1 wapl-1 wrm-1 Y106G6H.16 Y17G9B.11 Y17G9B.2 Y27F2A.8 Y37A1A.4 Y37E3.30 Y41D4A.3 Y45G5AM.7 Y46G5A.7 Y46G5A.8 Y47D3A.1 Y51H7C.15
Y54F10AM.6 Y54F10AM.8 Y54F10BM.9 Y55F3C.10 Y57G7A.2 Y67D8C.9 Y69A2AR.28 Y71F9AL.6 Y71F9AL.7 Y73F8A.13 Y75B8A.18 Y75B8A.44 Y82E9BL.18 Y82E9BR.1 Y82E9BR.17 Y87G2A.18 Y92H12A.5 Y94H6A.3 ZK1248.19 ZK262.4 ztf-11 ztf-18 zyg-1

Structure: ABpraaaapa
embryonic cell
Identifier: WBbt:0006376
Parent terms: is a embryonic cell
